GO term: 'de novo' CTP biosynthetic process
Species: Xenopus tropicalis
Database: Gene Ontology annotations
Description: The chemical reactions and pathways resulting in the formation of cytidine 5'-triphosphate (CTP) from simpler components.
Identifier: GO:0044210
Synonyms: 'de novo' cytidine 5'-triphosphate biosynthetic process
Parent terms: is a CTP biosynthetic process
Aspect: biological process
Evidence codes: IEA electronic annotation

Genes annotated directly (2):
- ctps2 (CTP synthase 2): acts upstream of or within, IEA
- ctps1 (CTP synthase 1): acts upstream of or within, IEA
